GO term: endothelial cell migration
Species: Xenopus laevis
Database: Gene Ontology annotations
Description: The orderly movement of an endothelial cell into the extracellular matrix to form an endothelium.
Identifier: GO:0043542
Parent terms: is a cell migration
Child terms with annotated genes: blood vessel endothelial cell migration (2)
Aspect: biological process
Evidence codes: IEA electronic annotation; ISS sequence or structural similarity

Genes annotated directly (3):
- loxl2.L (lysyl oxidase like 2 L homeolog): acts upstream of or within, ISS
- ptp4a3.L (protein tyrosine phosphatase type IVA, member 3 L homeolog): acts upstream of or within, IEA
- ptp4a3.S (protein tyrosine phosphatase type IVA, member 3 S homeolog): acts upstream of or within, IEA

Further genes annotated to more specific terms (2):
- srf.L (serum response factor L homeolog)
- srf.S (serum response factor S homeolog)
